Disease: autosomal recessive cerebral arteriopathy with subcortical infarcts and leukoencephalopathy 2
Species: Rattus norvegicus
Database: Alliance of Genome Resources disease annotations
Description: A CADASIL characterized by alopecia, spondylosis, and progressive motor dysfunction and dementia. Onset is usually in the second or third decade that has material basis in homozygous or compound heterozygous mutation in the HTRA1 gene on chromosome 10q26.
Identifier: DOID:0061228
Synonyms: CARASIL2; CARASIL syndrome 2; CEREBRAL AUTOSOMAL RECESSIVE ARTERIOPATHY WITH SUBCORTICAL INFARCTS AND LEUKOENCEPHALOPATHY; Cerebrovascular Disease with Thin Skin, Alopecia, and Disc Disease; Familial Young-Adult-Onset Arteriosclerotic Leukoencephalopathy with Alopecia and Lumbago without Arterial Hypertension; HTRA1-RELATED CEREBRAL SMALL VESSEL DISEASE
Parent terms: is a autosomal recessive disease; is a spinal disease; is a CADASIL; is a cerebral infarction; is a Leukoencephalopathies; is a alopecia
Evidence codes: IEA electronic annotation

Associated genes (1):
- Htra1 (HtrA serine peptidase 1): implicated via orthology, IEA based on HTRA1 (Hsa)
